Organism: Danio rerio
Source: singleCellBase
Tissue: Pineal Gland

Markers, PMID 31178320 (2):
cd74a apoeb

Cell type: Myeloid cells, Pineal Gland
Subtypes: Macrophages/microglia
Papers: Agouti-Related Protein 2 Is a New Player in the Teleost Stress Response System
